Transcription factor: E2f8 (E2F transcription factor 8)
Species: Mus musculus
Database: TFLink, small- and large-scale evidence

Targets (1):
E2f1
